Excitatory neuron, Cortex
Homo sapiens, CellMarker 2.0

Cell Ontology: CL:0008030
Papers: A single-cell atlas of the human substantia nigra reveals cell-specific pathways associated with neurological disorders. Nature communications 2020 (PMID 32826893)
Tissue: Cortex
Condition: normal

Marker genes (2):
- SLC17A7 (solute carrier family 17 member 7): experiment (PMID 32826893)
- SATB2 (SATB homeobox 2): experiment (PMID 32826893)
